Organism: Homo sapiens
Source: miEAA, NPInter mature

microRNAs (23):
hsa-miR-182-3p, hsa-miR-615-3p, hsa-miR-129-5p, hsa-miR-199b-5p, hsa-miR-96-5p, hsa-miR-140-3p, hsa-miR-449b-3p, hsa-miR-758-3p, hsa-miR-876-5p, hsa-miR-22-3p, hsa-miR-543, hsa-miR-338-3p, hsa-miR-199a-5p, hsa-miR-1271-3p, hsa-miR-449a, hsa-miR-211-3p, hsa-miR-323a-3p, hsa-miR-3129-5p, hsa-miR-876-3p, hsa-miR-204-3p, hsa-miR-652-3p, hsa-miR-9-5p, hsa-miR-219a-5p

microRNA set: IMMT
